Organism: Homo sapiens
Source: DIANA-TarBase v9

Targets supported by HITS-CLIP (240):
PAFAH1B1, CYLD, ACLY, EIF4E2, DLG2, BEND7, NDUFC2, APH1A, RAB1A, TENM2, ACVR2A, H4C3, MOAP1, VDAC3, IFIT5, FOXN3, MAT2A, SLC38A2, SLC9B2, GIGYF1, JDP2, FTL, RPL13A, PARK7, ASH1L,
C3orf70, YOD1, EP300, MLEC, NFIB, EIF4EBP2, ELF2, LONP2, SKP1, SEMA4G, CDK12, B3GALT1, CASK, DDX5, EFNA4-EFNA3, LYSMD2, PLCB1, LRRN1, KLHDC10, PIK3R3, TBC1D15, HSPA4, H4C2, PET117, ETV3,
SMC1A, PFKFB4, DEPTOR, PGM3, SCG3, RPE, LTV1, NFE2L1, SRSF7, USP9X, SNX3, PSIP1, NRDC, FDX1, STK3, PRKCI, H4C4, APBB2, ABR, FRS2, MAP1B, URB1, CRTC2, IVNS1ABP, HTATIP2,
CSNK2A1, TRAM1, LRRC8B, SATB2, TNKS, CELF1, PCLO, ENSG00000288725, MT-CYB, ANKRD52, UGDH, PTPRM, MLLT3, CHP1, OSBPL6, PEA15, SORBS2, SUZ12, PCDH19, ARPP21, CALCOCO2, MIER3, INSM1, ROCK2, SDC3,
VTA1, ENSG00000285130, PLIN2, SYT4, RPL38, GOLIM4, RBM22, TMPO, ZBTB18, SCAF4, SBNO1, VEGFA, CACNA1D, HIF1A, ITGB8, TTC28, ADNP, CNOT6, AFTPH, NSD1, KIF13A, DYNC2H1, RARS1, ZEB2, SPTBN1,
RPL21, CSDE1, SEZ6, DENND5B, DOCK4, SETD1A, TPR, YTHDC1, PCF11, CBX1, OPA1, CHD8, MYO1B, ENSG00000285827, NLGN1, ADRA2A, SLC8A3, ELOVL4, RORB, PHTF2, ZBTB20, MSMO1, CAMSAP1, STRAP, EPAS1,
TTC7B, CLTC, GPX7, GUF1, MED6, CSRNP3, AGK, SRRM1, AMBRA1, LRRC28, CADPS, SMARCC2, YIPF6, TMEM132D, PFKFB3, TMTC1, KCNMA1, BIRC6, EIF4A2, AFDN, MYT1L, KMT2A, KMT2C, HDLBP, MXI1,
WIPF2, ENSG00000272772, PHYHIPL, SOD2, CKAP5, NF1, CTCF, MSL2, EGR1, THOC2, PLXNA3, SCYL2, PTPRD, DOCK9, PLPPR4, SCN9A, EFNA3, CCNT2, BNIP3L, ARMC8, AFF4, FOS, SETX, ZFYVE1, KCND3,
PHIP, INSYN2A, PRR12, PSMB3, HIPK1, CEP350, RBM5, NOTCH2, PIK3C2B, SYNGAP1, EXD2, RRAGD, KIF26B, BBS2, CPEB2, UNC80, TRAF3, UBE2QL1, ZRANB1, PTPRZ1, MORF4L2, SHTN1, RAB30, ACVR1B, SEL1L3,
KAT14, PRPF38B, HECTD4, ARID1A, SSBP3, SECISBP2L, C1orf21, HSP90AB1, CDK8, ZFR, CHD3, PPFIA2, RUNDC3B, KIF3A, PRPF8

microRNA: hsa-miR-670-3p
